Organism: Homo sapiens
Source: miEAA, miRBase Chromosomes precursor

microRNAs (102):
- hsa-let-7a-2
- hsa-mir-100
- hsa-mir-10392
- hsa-mir-10526
- hsa-mir-1237
- hsa-mir-125b-1
- hsa-mir-1260b
- hsa-mir-1261
- hsa-mir-129-2
- hsa-mir-1304
- hsa-mir-130a
- hsa-mir-1343
- hsa-mir-139
- hsa-mir-1908
- hsa-mir-192
- hsa-mir-194-2
- hsa-mir-210
- hsa-mir-302e
- hsa-mir-3159
- hsa-mir-3160-1
- hsa-mir-3160-2
- hsa-mir-3161
- hsa-mir-3162
- hsa-mir-3163
- hsa-mir-3164
- hsa-mir-3165
- hsa-mir-3166
- hsa-mir-3167
- hsa-mir-326
- hsa-mir-34b
- hsa-mir-34c
- hsa-mir-3664
- hsa-mir-3920
- hsa-mir-3973
- hsa-mir-4298
- hsa-mir-4299
- hsa-mir-4300
- hsa-mir-4301
- hsa-mir-4485
- hsa-mir-4486
- hsa-mir-4487
- hsa-mir-4488
- hsa-mir-4489
- hsa-mir-4490
- hsa-mir-4491
- hsa-mir-4492
- hsa-mir-4493
- hsa-mir-4686
- hsa-mir-4687
- hsa-mir-4688
- hsa-mir-4690
- hsa-mir-4691
- hsa-mir-4692
- hsa-mir-4693
- hsa-mir-4694
- hsa-mir-4696
- hsa-mir-4697
- hsa-mir-483
- hsa-mir-548al
- hsa-mir-548k
- hsa-mir-548l
- hsa-mir-5579
- hsa-mir-5582
- hsa-mir-5691
- hsa-mir-6073
- hsa-mir-6090
- hsa-mir-610
- hsa-mir-611
- hsa-mir-612
- hsa-mir-6124
- hsa-mir-6128
- hsa-mir-6503
- hsa-mir-6514
- hsa-mir-670
- hsa-mir-6716
- hsa-mir-6743
- hsa-mir-6744
- hsa-mir-6745
- hsa-mir-6746
- hsa-mir-6747
- hsa-mir-6748
- hsa-mir-6749
- hsa-mir-675
- hsa-mir-6750
- hsa-mir-6751
- hsa-mir-6752
- hsa-mir-6753
- hsa-mir-6754
- hsa-mir-6755
- hsa-mir-6756
- hsa-mir-6860
- hsa-mir-6879
- hsa-mir-708
- hsa-mir-7113
- hsa-mir-7154
- hsa-mir-7155
- hsa-mir-7847
- hsa-mir-8052
- hsa-mir-8054
- hsa-mir-8068
- hsa-mir-8070
- hsa-mir-8087

microRNA set: Chromosome 11
